Organism: Schizosaccharomyces pombe
Source: PomBase single-locus phenotype annotations

Genes whose perturbation gives this phenotype (1):
- swi1 (replication fork protection complex subunit Swi1): swi1delta (deletion, Chromatin immunoprecipitation experiment) PMID:20661445

Phenotype: increased histone H2A phosphorylation at centromeric tDNA during mitotic S phase
A cellular process phenotype observed in the vegetative growth phase of the life cycle in which histone H2A phosphorylation occurs to a greater extent than normal at tRNA genes (tDNA) in centromeric regions during S phase of the mitotic cell cycle. All histone H2A phosphorylation may be affected, or phosphorylation of specific sites on histone H2A may be increased.
Identifier: FYPO:0002607
Synonyms: increased histone H2A phosphorylation at centromeric tDNA during mitotic S phase during vegetative growth
Parent terms: is a increased histone H2A phosphorylation during vegetative growth
